RPL7AP27 (Homo sapiens): relations recorded in curated interaction databases

RPL7AP27 interacts with BRD7 (BioGRID) [PMID 30940648]; CAND1 (BioGRID) [PMID 21145461]; COPS5 (BioGRID) [PMID 21145461]; COPS6 (BioGRID) [PMID 21145461]; CUL1 (BioGRID) [PMID 21145461]; CUL2 (BioGRID) [PMID 21145461]; CUL3 (BioGRID) [PMID 21145461]; CUL4A (BioGRID) [PMID 21145461]; CUL4B (BioGRID) [PMID 21145461]; CUL5 (BioGRID) [PMID 21145461]; DCUN1D1 (BioGRID) [PMID 21145461]; TUBG1 (BioGRID) [PMID 23443559].